# ZNF546 (zinc finger protein 546)

Organism: Homo sapiens
Source: ChEA3 tissue library, ovary
Content: genes co-expressed with the factor in samples of this tissue

Co-expressed genes (300):
SLC25A16, ZNF780A, AL023806.1, ZNF347, MTO1, ZNF554, ZNF667, TBC1D32, ZNF506, KYNU, HNRNPA1P54, DMAC2L, TRIM22, FBXO15, AC073065.3, RP11-390M11.1, ARHGAP15, MORC4, WDPCP, AGO3, RP11-74M13.4, ZNF549, RPAP2, CDKL5, MIPOL1,
PCDHA4, CMSS1, ICA1L, ADAMTSL3, LRIG2, RP11-15G8.1, ARHGAP28, SLC35E3, RP11-346I3.2, KLRD1, ZNF26, FRK, EPB41L4A, BLOC1S6, ATXN3, RP11-814E24.1, SAG, ODF2L, ZNF766, OPHN1, TIGD1, CNOT2, PEAK1, NOPCHAP1, SCAI,
ZNF445, CFAP74, ASTN2, ZNF519, ZC3H6, TBC1D8B, C4orf36, ZNF558, ZNF8, KCNJ6, AC110926.4, ZC3H11D, CFAP69, ZBTB8A, ZNF780B, CA5A, FAM221A, MTRFR, MARCKSL1P2, ZNF19, KCNB1, CYB5R5, ABCC9, LRCH3, SLC33A1,
CNR2, SSTR2, DISC1, ASB4, HTN1, CTD-2521M24.4, DTWD2, TMEM45A, KPNA5, KCNK6, CCDC125, KIAA1328, RILPL2, INTU, LRRC2, RABGAP1L, FSIP2, LRTOMT, STK33, DRAXIN, TMEM212, MYLK3, ZNF585B, RP11-2I17.1, RPL23AP36,
TTLL5, LRRC57, ERVW-1, HELB, RNFT2, MAB21L3, SLC38A6, CLN5, ATP9B, FAM228B, SOD2, ETF1P2, NOX5, FAM241A, POU5F2, RSKR, SRRM4, RP11-484L7.2, IFT22, SLC25A53, PSPN, CCDC122, CEP43, ZNF665, DPPA4,
MROH7, ZNF101, SULT1B1, HLA-DQA1, ZNF788P, HOOK3, IFT80, PHC3, USP33, TCTN1, FAM227A, PEX1, RP11-111M22.2, C6orf118, RP11-65N13.6, ASB3, IQCF3, CFAP54, SEPTIN7P2, AL354828.1, SPECC1, AL353898.1, L2HGDH, CYB5R4, CHST5,
RP11-176H8.1, CTD-2311M21.2, NBPF3, ORC4, PARP15, PIPSL, THAP6, BCLAF3, GABPB2, HLA-V, AC073333.1, AC092933.4, CCDC169, NDUFV3, PGBD4, BTBD7P1, ZNF527, ACOT11, IFT81, ZNF273, RP4-575N6.2, SLC35G4, RP11-307A17.2, RP11-286N22.8, ZNF471,
SFT2D2, WHAMMP3, LRRC36, YIPF4, CNKSR3, FBXO48, ZNF66, RBM43, ZNF429, ALG11, TMEM213, TVP23C, RP11-44M6.3, NANOG, AIPL1, THAP5, ZNF529, ZNF440, PHF11, TCEANC2, SIGLEC9, SHE, FAAP24, ZNF844, KCNE4,
PSG2, ZNF674, REXO1L1P, ZNF268, CCDC90B, PCDHB1, TOGARAM2, METTL2B, ACADSB, MED18, P2RX3, TRIM72, AC144838.2, C12orf60, ZNF563, ZNF470, TMEM182, LYRM7, CFAP251, NEDD4, ZNF90, ZNF280D, RP11-124L9.2, GPALPP1, LLNLF-187D8.1,
UTS2B, NECTIN4-AS1, MORN3, EFCAB11, ADCY2, MS4A10, AMN1, DNAL1, TRNT1, SEPTIN14, RP11-153I24.5, MPLKIP, PPIP5K2, RP11-388M20.7, LSAMP, KLLN, POU2AF1, INO80C, TMEM192, GNRHR2, POU6F1, TRMT9B, KIZ, SCD5, GPM6A,
FKBP14, ACTR3BP2, ZNF197, RP4-701O16.5, ZFYVE26, ZNF226, NPFFR1, CASP8, ZNF662, RHBG, HOPX, DUOX1, ANKS4B, NUPR1, RNF115, TMEM68, RASEF, ZNF426, ELMOD3, ZDHHC21, KANSL1L, NME7, ZNF333, AL691477.1, RP11-59E19.3,
MOXD2P, DDHD1, ATP6V1G2, DHX9P1, AC007347.1, FAM149B1P1, AOPEP, LDHAL6CP, NPM1P40, RP11-381O7.3, C2orf92, ARMC10, ZMYM6, ATXN1, PABIR3, ZNF382, TNR, FGF13, MPV17L, TRIM13, PEX26, MUC22, IGHVII-30-43, ZNF493, AMD1P4
